GO term: cellular response to oxidative stress
Species: Candida albicans SC5314
Database: Gene Ontology annotations
Description: Any process that results in a change in state or activity of a cell (in terms of movement, secretion, enzyme production, gene expression, etc.) as a result of oxidative stress, a state often resulting from exposure to high levels of reactive oxygen species, e.g. superoxide anions, hydrogen peroxide (H2O2), and hydroxyl radicals.
Identifier: GO:0034599
Parent terms: is a response to oxidative stress; is a cellular response to chemical stress
Child terms with annotated genes: cellular response to reactive oxygen species (23); symbiont defense to host-produced reactive oxygen species (2)
Aspect: biological process
Evidence codes: IBA biological aspect of ancestor; IDA direct assay; IEA electronic annotation; IEP expression pattern; IGI genetic interaction; IMP mutant phenotype; ISS sequence or structural similarity

Genes annotated directly (79):
- AFT2 (Aft2p): acts upstream of or within, IMP PMID:23626810
- AHP2 (Ahp2p): acts upstream of or within, IEA | involved in, IBA
- ALO1 (D-arabinono-1,4-lactone oxidase): acts upstream of or within, IMP PMID:11349062
- CAALFM_C204490WA (uncharacterized protein): acts upstream of or within, IEA
- CAALFM_C500810CA (uncharacterized protein): acts upstream of or within, IEA | involved in, IBA
- CAALFM_CR05980WA (ubiquitin-specific protease): acts upstream of or within, IEA
- CAP1 (DNA-binding transcription factor): acts upstream of or within, IMP PMID:38145792; IGI PMID:9235926; IMP PMID:39694; IMP PMID:16545688; 5 more
- CCP1 (cytochrome-c peroxidase): acts upstream of or within, IMP PMID:29031807 | involved in, IBA
- CCZ1: acts upstream of or within, IMP PMID:26471407
- CDR1 (ATP-binding cassette multidrug transporter): acts upstream of or within, IGI with CGD:CAL0003382 PMID:15114480
- CDR2 (Cdr2p): acts upstream of or within, IGI with CGD:CAL0005016 PMID:15114480
- CIP1 (Cip1p): acts upstream of or within, IMP PMID:16339733
- CKA2 (casein kinase 2 catalytic subunit): acts upstream of or within, IMP PMID:16939537
- CMK1 (protein kinase): acts upstream of or within, IMP PMID:24661877 | involved in, IBA
- CMK2 (calmodulin-dependent protein kinase): acts upstream of or within, IMP PMID:24661877 | involved in, IBA
- CTA26 (Cta26p): acts upstream of or within, IGI PMID:38048294
- CUB1: acts upstream of or within, IMP PMID:38790632
- DAL81 (Dal81p): acts upstream of or within, IMP PMID:38145792
- DDR48 (DNA damage-responsive protein 48): acts upstream of or within, IMP PMID:18509269
- DPB4 (DNA polymerase epsilon noncatalytic subunit): acts upstream of or within, IMP PMID:38145792
- FDH3 (bifunctional alcohol dehydrogenase/S-(hydroxymethyl)glutathione dehydrogenase): acts upstream of or within, IMP PMID:26039593
- GAL10 (bifunctional UDP-glucose 4-epimerase/aldose 1-epimerase): acts upstream of or within, IMP PMID:17178245
- GLR1 (glutathione-disulfide reductase): acts upstream of or within, IMP PMID:26039593 | involved in, IBA
- GOA1 (Goa1p): acts upstream of or within, IMP PMID:19717740
- GPX3 (Gpx3p): acts upstream of or within, IMP PMID:23706023 | involved in, IBA
- GRE2 (Gre2p): acts upstream of or within, IEP PMID:19897505
- GST2 (glutathione S-transferase GST2): acts upstream of or within, IMP PMID:24931501
- HAP42 (Hap42p): acts upstream of or within, IMP PMID:28122000
- HNV1: acts upstream of or within, IMP PMID:40484102
- HOG1 (mitogen-activated protein kinase): acts upstream of or within, IDA PMID:39575984; IMP PMID:19759180; IMP PMID:15817773; IMP PMID:16151209; 4 more | involved in, IBA
- HSP21 (Hsp21p): acts upstream of or within, IMP PMID:22685587
- MAD2 (spindle checkpoint protein): acts upstream of or within, IMP PMID:12100546
- MDR1 (Mdr1p): acts upstream of or within, IMP PMID:15114480
- MED3 (Med3p): acts upstream of or within, IMP PMID:38048294
- MKC1 (mitogen-activated serine/threonine-protein kinase): acts upstream of or within, IMP PMID:16079350
- MPS1 (serine/threonine/tyrosine protein kinase): acts upstream of or within, IMP PMID:25025778
- MRE11 (MRX complex nuclease subunit): acts upstream of or within, IMP PMID:17965250
- NDT80 (transcription factor): acts upstream of or within, IMP PMID:20041210
- PEX1 (AAA family ATPase peroxin 1): acts upstream of or within, IMP PMID:27473887
- PHO84 (phosphate transporter): acts upstream of or within, IMP PMID:30059535
- PPZ1 (salt homeostasis regulator): acts upstream of or within, IMP PMID:31744473
- PRN1 (Prn1p): acts upstream of or within, IMP PMID:38790632
- PRX1 (thioredoxin peroxidase): acts upstream of or within, IMP PMID:22392610 | involved in, IBA
- PST1 (Pst1p): acts upstream of or within, IGI with CGD:CAL0000180388, CGD:CAL0000176544, CGD:CAL0000193139 PMID:26325183
- PST2 (Pst2p): acts upstream of or within, IGI with CGD:CAL0000197194, CGD:CAL0000193139, CGD:CAL0000180388 PMID:26325183
- PST3 (flavodoxin-like fold family protein): acts upstream of or within, IGI with CGD:CAL0000176544, CGD:CAL0000197194, CGD:CAL0000193139 PMID:26325183
- PTC6 (type 2C protein phosphatase): acts upstream of or within, IEA
- RAD50 (MRX complex DNA-binding subunit): acts upstream of or within, IMP PMID:17965250
- RAD52 (recombinase): acts upstream of or within, IMP PMID:17965250
- RAP1 (DNA-binding transcription factor): acts upstream of or within, IMP PMID:39575984
- RAS1 (Ras family GTPase): acts upstream of or within, IMP PMID:19759180
- RFX2 (Rfx2p): acts upstream of or within, IMP PMID:19252121
- SAC6 (fimbrin): acts upstream of or within, IMP PMID:27275845
- SFP1 (zinc-coordinating transcription factor): acts upstream of or within, IMP PMID:31091716
- SKN7 (kinase-regulated stress-responsive transcription factor): acts upstream of or within, IMP PMID:38145792; IMP PMID:15039366; IMP PMID:20041210
- SLP3: acts upstream of or within, IMP PMID:29389961
- SOD1 (superoxide dismutase): acts upstream of or within, IMP PMID:12427960
- SOD5 (Sod5p): acts upstream of or within, IMP PMID:14617819
- SSK1 (mitogen-activated protein kinase kinase kinase): acts upstream of or within, IMP PMID:14555484
- SSK2 (mitogen-activated protein kinase kinase kinase): acts upstream of or within, IMP PMID:17804815
- SSU81 (osmosensor): acts upstream of or within, IMP PMID:16287872
- STP2 (Stp2p): acts upstream of or within, IMP PMID:38145792
- TAC1 (Tac1p): acts upstream of or within, IMP PMID:22073120
- TFP1 (H(+)-transporting V1 sector ATPase subunit A): acts upstream of or within, IMP PMID:25220074
- TLO1 (Tlo1p): acts upstream of or within, IGI PMID:38048294
- TPS2 (trehalose-phosphatase): acts upstream of or within, IMP PMID:19231283
- TRP99 (Trp99p): acts upstream of or within, IEA | involved in, IBA
- TRR1 (thioredoxin-disulfide reductase): acts upstream of or within, IEP PMID:19897505; IGI with SGD:S000002761 PMID:20949076
- TRX1 (thioredoxin): acts upstream of or within, IMP PMID:20679492
- TSA1 (thioredoxin peroxidase): acts upstream of or within, IGI with CGD:CAF0007120 PMID:16102003; IEP PMID:16102003; ISS PMID:12782322
- TSA1B (Tsa1bp): acts upstream of or within, IGI with CGD:CAL0005458 PMID:16102003
- TTR1 (dithiol glutaredoxin): acts upstream of or within, IMP PMID:18273798 | involved in, IBA
- WSS1: acts upstream of or within, IMP PMID:40702097
- YBP1 (Ybp1p): acts upstream of or within, IMP PMID:23706023; IEA | involved in, IBA
- YCP4 (flavodoxin-like fold family protein): acts upstream of or within, IGI with CGD:CAL0000197194, CGD:CAL0000180388, CGD:CAL0000176544 PMID:26325183
- YDJ1 (type I HSP40 co-chaperone): acts upstream of or within, IMP PMID:29082232
- YFH1 (ferroxidase): acts upstream of or within, IMP PMID:15469520
- ZCF29 (Zcf29p): acts upstream of or within, IMP PMID:20041210
- ZTA1: acts upstream of or within, IDA PMID:38032185

Genes annotated directly: involved in, IBA (13):
AHP1, CAALFM_C101040WA, CAALFM_C205060CA, CAALFM_C501560CA, CAALFM_C702080WA, DOT5, GPX1, GPX2, GPX31, GRX1, MXR1, NCE103, POS5

Further genes annotated to more specific terms (11):
ARF1 CAT1 CCS1 CHK1 HAT1 HAT2 RTG1 RTG3 SOD3 SOD4 SOD6
